NUCB1
Homo sapiens, miEAA, miRTarBase mature

microRNAs (88):
- hsa-miR-4515
- hsa-miR-4523
- hsa-miR-4648
- hsa-miR-4781-3p
- hsa-miR-1248
- hsa-miR-1827
- hsa-miR-4433a-3p
- hsa-miR-3199
- hsa-miR-6511a-5p
- hsa-miR-3663-5p
- hsa-miR-4770
- hsa-miR-4735-5p
- hsa-miR-4695-5p
- hsa-miR-5690
- hsa-miR-3614-3p
- hsa-miR-3664-3p
- hsa-miR-92a-3p
- hsa-miR-483-5p
- hsa-miR-8052
- hsa-miR-6848-3p
- hsa-miR-6745
- hsa-miR-6086
- hsa-miR-484
- hsa-miR-30e-3p
- hsa-miR-4649-3p
- hsa-miR-6881-3p
- hsa-miR-335-3p
- hsa-miR-4329
- hsa-miR-650
- hsa-miR-665
- hsa-miR-6808-5p
- hsa-miR-1293
- hsa-miR-4775
- hsa-miR-335-5p
- hsa-miR-4303
- hsa-miR-3152-5p
- hsa-miR-4483
- hsa-miR-6730-5p
- hsa-miR-6769b-5p
- hsa-miR-30d-3p
- hsa-miR-940
- hsa-miR-4257
- hsa-miR-30a-5p
- hsa-miR-5008-5p
- hsa-miR-31-3p
- hsa-miR-6089
- hsa-miR-744-3p
- hsa-miR-4762-3p
- hsa-miR-193b-3p
- hsa-miR-6766-5p
- hsa-miR-455-3p
- hsa-miR-877-3p
- hsa-miR-143-3p
- hsa-miR-6756-5p
- hsa-miR-6769a-5p
- hsa-miR-4722-5p
- hsa-miR-6501-5p
- hsa-miR-6088
- hsa-miR-365a-5p
- hsa-miR-6761-5p
- hsa-miR-6733-3p
- hsa-miR-377-5p
- hsa-miR-6836-3p
- hsa-miR-4768-3p
- hsa-miR-1910-3p
- hsa-miR-6893-5p
- hsa-miR-4251
- hsa-miR-1303
- hsa-miR-1245b-3p
- hsa-miR-365b-5p
- hsa-miR-6857-3p
- hsa-miR-6131
- hsa-miR-4499
- hsa-miR-6516-5p
- hsa-miR-3612
- hsa-miR-4423-5p
- hsa-miR-2467-3p
- hsa-miR-30a-3p
- hsa-miR-545-5p
- hsa-miR-512-5p
- hsa-miR-1537-3p
- hsa-miR-363-5p
- hsa-miR-3942-3p
- hsa-miR-590-3p
- hsa-miR-873-3p
- hsa-miR-510-5p
- hsa-miR-6748-5p
- hsa-miR-6843-3p
